Factor: VGLL1 (vestigial like family member 1)
Species: Homo sapiens
Database: ChIP-Atlas target genes
Method: ChIP-seq peaks within 5 kb of the transcription start site, averaged over public experiments; at most 1,000 genes are listed

Genes ranked by mean peak score (1000):
FGD3 TES CD55 SLC48A1 C18orf63 SIGLEC5 KEL PHLDB2 BANP PSG5 TXNRD1 KRTAP3-1 COLEC12 PRKRIP1 TTC23L MEST RBL2 RAPGEF1 VPS37C PSG9 ANKRD1 GLG1 SLC45A4 FOXN4 SCRN2
TMPRSS11F SALL4 PSG4 PGC ERP27 POLR2J3 KCNJ15 BNC1 HK1 GTPBP4 KRTAP2-1 PGS1 POLR2J2 PIWIL3 SLCO2A1 CREB3L1 SH3BP4 PRPS1 LSM14A CYTH3 SLC60A1 ARHGAP21 C1GALT1 C2CD2 SEMA6A
TRIM17 PDZK1 NEBL MARVELD3 BCL2L13 ATP6V1E1 ARPIN-AP3S2 ARPIN H3-4 NR2F2 PSG7 NIBAN2 PSG8 S100A16 EFNA1 KLRC3 ARHGEF18 ZNF367 TENM3 PRKAG2 BATF ZBTB7C IL38 DLX4 SFRP2
PPP1R14D ODAM SLC19A3 PSG1 VGLL1 PLA2G4E SLC5A10 KLHL5 TACC1 TLE3 IGSF5 MTRNR2L8 CRISPLD2 TMEM200C CTSK SLC26A9 SRI TEX14 SSTR5 TCAF2 IL1R1 ANKRD2 SLC7A6 ZG16 PATJ
SYNPO WWP1 LOC389199 AFAP1 CLDN9 TJP2 PRRT1B NAALADL2 FOXP2 RAPGEF2 CFAP410 MYO6 LIMK2 RGS8 IQGAP2 LMCD1 PLA2G4D ST6GALNAC1 CITED2 MTRNR2L2 MSH3 DHFR MAB21L4 FSCN1 L1CAM
LIMA1 SLC12A3 ABHD12 SPRR2F DHRS4 DHRS4L2 CHST6 ARID3B FREM2 LRP2 KRT8 RARB VIT EHF KRT18 BCAS4 ENPP2 CERK ALDH3B2 CLTB CDS1 SEMA5B VSTM2L ENPEP MTUS1
LSMEM1 CDH1 SSR3 ZNRF1 TSPAN3 ATXN7 VPS54 VGLL4 ESRP2 ITGB2 INAVA GSTP1 PLD1 SIDT1 HSF5 ADAMTS16 PKP2 PRKAR1B CDCA7L TMPRSS13 NPAS4 PACSIN2 EHBP1 PKIG S100A10
NRM LY6E LRP2BP NXPH2 CSPP1 SMYD3 GSR SYBU ENSA PLCE1 HACD2 GPRIN2 NTN1 PLAC8 ADGRF4 EIF5A2 HSPA4 LOC388282 KIFC3 GASK1B ZNF398 DDX42 CCDC47 TRIM16L NCK2
KLRC2 MYL12B TMEM212 LBH TPRN ADIPOQ TBC1D12 ZAP70 RBBP8NL AP3D1 PROX1 ANXA3 PGPEP1L ERVW-1 PSG11 SLC15A2 PRSS23 SLC25A25 NAIF1 NEDD9 ZMYND8 TMTC2 BCAS1 TMEM205 RAB3D
CCDC159 TEN1 ACOX1 KIAA1217 FRMD4A PSG3 BIN1 EIF3C AMOTL2 ELF3 PLEKHH2 RIPOR3 HDGFL3 IL34 SLC39A1 CREB3L4 FMN1 MAPK10 CAPN2 ETFA PKP4 CCDC148 ABCC3 DAB2 CPEB4
TNFSF15 SLC8A1 COTL1 ANXA9 TMCC1 IKZF3 PPFIBP2 SPRR2A RASA2 MPP7 S100A12 TCHHL1 ZFHX3 CYBRD1 HABP2 GLTP LYPD6B CDH4 DCAF4 ANKRD31 RNF43 LARP4 FBXL18 DEK STRA6
AMN1 RASGRF2 SLC25A13 SH2D4A ARHGEF6 LDAH MITD1 FAM186A LRP6 KISS1 MME GRHL2 FOXJ3 OLFML1 LATS2 LYRM1 DCUN1D3 SLC7A7 ZBTB38 DTNA RAB17 ZFPM1 MITF AHCYL1 ERLN
FBL GPD1L CFAP45 LRRC42 IFT25 SVOPL NRAS LOC102724265 VHL SPAG9 MBOAT2 CHST14 HERPUD2 TMEM52B MACC1 FGF1 CXADR GMNN GLYATL2 PTPN1 C1QTNF6 SKA2 PRR11 EXPH5 BAALC
NOCT CTPS1 TET3 SLC66A3 CCN2 CGN SLC11A2 ANK3 PDCD1LG2 LYRM9 DNM1L SERPIND1 DAPK1 IGFL1 MRPS11 MRPL46 TNIP3 WEE2 TRIQK THOC7 VEPH1 PTPN3 BRIP1 POLD4 ALDH3B1
MPZL1 KLC1 POU5F1 PLEKHG4B OR4K5 ACP3 RARS1 PRR23E MAMDC2 CRY1 NTSR1 METRNL NPEPPS PHACTR2 ACSF2 SHISA9 C1orf105 EPHB3 MIOS RAB15 PIK3C2B DENND11 TRIM55 SUCO ARHGAP8
QSOX1 SEPTIN9 GTF2H2C WWC2 UBE2J1 OR4C3 PLEC DLG2 FAP DOCK11 LIMS4 LIMS3 UPK3A GTF2H2C_2 GNAS CALML5 GTF2H2 HES1 ACER2 LCN2 KLHL2 ITSN2 OR2J2 MOG DUSP14
JCAD ABCA4 SERTAD2 VEGFC RGL1 SHOC2 BBIP1 EDARADD ZNF341 TMEM9 NCOA3 PAK6 TMEM278 ANKRD65 BCAR1 OR2A42 H1-6 CYP26A1 LHPP TMED8 SAMD15 WNT2B SLBP CALHM4 LIMS1
C4BPB CYP1A2 PPP1R14C ATAD2 SNX27 KCNC3 CTNNAL1 RTN4 WDR82 TLE1 RDX ENKUR WIPF1 PEDS1-UBE2V1 PEDS1 TEAD1 SEH1L IL27 GCSAM MTRNR2L1 TPST2 IL20 PMEPA1 PALLD OR2A1
SPO11 SLC5A6 ATRAID OVOL2 FBXO32 BCAT1 TNNT2 LDLR AJUBA UBALD2 TMBIM1 DTD2 BCL2L1 ZBED1 DHRSX KRAS CATSPERG PID1 TPD52L1 P3H2 H1-2 SLC1A7 C8orf58 BCOR SAA1
RPL26L1 RAD23B SELENOT HSD17B1 TMPRSS12 OLR1 RNASE7 TPM1 TBC1D22A ZNF608 FHL2 CAPN14 TSKS AP2A1 OR4Q3 NAA40 SLC52A3 SLC35F3 TRIM25 SYTL5 SEMG2 RBMS2 TNRC18 STK31 PLAU
LEPR AP4E1 SKP2 LMBRD2 WFS1 PIK3R3 SPATA9 RHOBTB3 KCNK2 MPHOSPH10 MCEE MYEOV PKIB GCK FANK1 TLK1 RPEL1 GJA5 PCCB SPOP ARHGAP35 TSPAN1 SDC4 P3R3URF-PIK3R3 P3R3URF
GRHL3 STON1-GTF2A1L CFLAR SHISA5 TNNC1 SEMA3G ABLIM1 MS4A4A ERCC1 LOC102723996 ICOSLG SEPTIN8 ZNF444 TPD52 INPP4B MAPK9 CIB2 HEATR4 TENT5B PLXNB1 SLC44A1 ACOT2 ZNF768 HAPLN2 GUCA2A
TNFRSF12A THOC6 HCFC1R1 DDC MPP4 TREML1 C16orf46 ZDHHC7 PPM1H PRSS8 EIF3F PPP2R5E CSH2 TOR1AIP2 IGF2BP3 PRICKLE2 VPS13C CDK19 C2CD4A AMD1 SPRR3 PLXNA4 NEMF RARA MARCHF7
BIN2 CSRNP1 ARHGAP32 RILPL1 CUL4B UTRN CMTM3 HOXC12 SPINT2 SGMS2 POLR3B SLC17A5 C18orf21 AGTPBP1 SCAMP2 HEXIM1 FOXK2 SH3BGRL2 SPTLC2 BFSP1 ITPRIPL2 GM2A TGM2 ASAH1 RASEF
CLYBL UXS1 RNF128 MYLK3 CST6 CRYGC VOPP1 PIK3R1 TOMM6 PRICKLE4 LGALS14 FRS3 DKK1 SLC1A5 BCR RIPOR2 ANKRD10 ID1 ATG14 RBM47 DLC1 TGM1 DNPEP IL16 ASAP1
EXOC6B GPATCH1 TPCN1 PIK3C2A TRPM1 RABGAP1L VTCN1 UFL1 ARHGAP40 IMMP2L H3C3 H2BC3 FNIP2 CREB1 RANGAP1 IL7R LMNA ZNF836 HTR5A NSMCE1 ARID1B EPS8 NECTIN4 IVNS1ABP TCP11L1
SH3TC2 CAMK2G NIPSNAP1 ZP3 AKR1D1 GPC6 RRM2 GNAL KAT2B PSCA FAM169A IGFL4 TNK2 CAMK1G PIP5K1A SESTD1 SMARCD2 CAST ATP13A3 CMC2 CLN3 APOBR SLC13A2 SLC9A8 ADAM17
MEAK7 GSTA4 ABAT PTPN14 TTC39C NXPH3 MYLIP KRT24 CHMP1B MFAP4 ELAC1 MTDH ZC3H10 RPL41 LIFR TLCD2 BMPR1B ARPC5 AMZ1 YTHDF1 NR1D2 NKIRAS1 TIGD2 MLPH MAPK8
TMEM45B SERPINB2 ABCC2 USP54 GKN1 SLC22A5 KCTD3 TRAM1 NUP205 GEMIN6 TMED3 FHL1 KRT7 BAHCC1 NLRP3 LEPROT PTPRE PABPN1L TFDP2 TSHB BNC2 OAZ3 MRPL9 DAW1 LGALS8
UQCRHL CHGA RIPOR1 RIMKLB TDG RTL10 GNB1L PLS1 LIPK GNG10 SACK1A PLAC9 BATF3 SPECC1 SYTL4 PKP1 KCNK15 CCDC30 VGLL3 UEVLD MESP1 TBC1D10A UBE2C ARHGEF17 EPB41L1
DIS3L MTMR1 GFOD1 SVEP1 RABEP1 VTN SARM1 MELTF TRAF4 ADGRF5 SNX8 APOBEC3B IPO8 NPIPB8 UNC13D CEP295NL CEBPA ANO3 ZNF407 DBN1 YPEL2 OLAH TMEM45A S100A11 SLC44A2
RNF144B KRTAP4-9 CCDC81 SRSF9 DYNLL1 SLC20A2 LOC100996750 KRTAP4-7 FLNB PSPN AIG1 HCAR1 BCL6 NBR1 RASAL2 TMEM107 ADAM22 MICB IDH2 COL23A1 DGKD C19orf33 COXFA4 DUX4 ZNF613
CES3 CSGALNACT1 IER3 FLOT1 GGTLC2 CARD16 RRBP1 PPARG CYP19A1 RPL26 FGB CPEB3 ARHGEF12 CAP2 AGAP11 TGFB3 IFT43 ENTPD4 LYPLA1 GNE SH2D3A SPR MGMT ITGBL1 ACSS1
RAB36 SYTL2 WDR87 SIPA1L3 HSPA2 PCDH1 ADIPOR1 PLCD3 LDHAL6B EHD1 ACBD4 TINAGL1 TGIF1 ARHGAP5 HAVCR2 SPC24 PPARD CLDN14 LIPC TNNI2 SYT8 ANXA8 OBSL1 INHA UPP1
IGSF9 DDX52 BZW2 ASPSCR1 WWC1 IL22RA2 NEUROG3 SPARC BAIAP2 HAT1 TRA2B H4C8 SCPEP1 MAP3K14 ADK KYNU ANKRD44 WDR81 PXMP4 KMT5C SH3RF1 NOS2 ALDH3A1 SCRIB PIK3C2G
PTPN2 DGLUCY RCAN1 MALSU1 CHRNA10 OR52K1 EPN2 WDR93 PEX11A HPDL MYO1C TRIM34 TFF1 ABRA RGS22 STARD4 PRR15L SMAD5 FOXC1 SLC35E1 GHR LGR6 DHRS7B SLC7A2 PKD1L2
DOCK9 TEAD4 TMC5 ATP13A2 ZNF19 DNAJB13 FAM53B CIDEC TEX19 FAM110A SERTAD4 AHRR CDC42SE2 USP43 SLC41A3 GALNT12 LY6K TMEM40 ACE2 SLC9A5 FHOD1 PLS3 RUFY3 HMGCS2 PTPRM
HAPLN1 SEC22B ANO6 CALD1 MRPS23 IFNL4 TMCC3 EPS8L2 DEAF1 ACKR2 NEK6 RBM15 CHMP5 BAG1 IVL WT1 ADGRF3 SIRT4 NFAT5 PDE11A SAR1B NFYB LARP1 SLC31A2 HS6ST2
PTGES PIP4P2 C6orf132 PRSS22 SCAND3 VEZF1 CRYBG2 CREM UBE2H IL12A RASL11A PHF23 BCAR3 CREBRF WDR74 GPR171 BEST3 GGCT MED23 RUNX3 ANXA2 UGCG CCND1 DRC7 TSTD1
NDST1 RPL32 USP47 PHAF1 CDC14B ADGRG4 NAV2 PYGL C1QBP BMP7 ZMYM4 TNFAIP8 PDE4DIP SPAG16 DMKN MCAT HIVEP1 XKR7 BCL9L MS4A7 MSANTD3-TMEFF1 KRABD2 CYP1B1 SCAMP3 MAN1A2
